Organism: Gallus gallus
Source: miRDB v6.0
Method: targets predicted by MirTarget, scored from 50 to 100; a score above 80 is most likely real

Predicted targets, score 80 to 90 (2):
EDIL3 GMEB1

Predicted targets, score 90 to 100 (1):
- PSMD11 (proteasome 26S subunit, non-ATPase 11)

Transcript models since retired from RefSeq, score 80 or more (3):
XM_015281592, XM_015297726, XM_015297727

microRNA: gga-miR-7471-3p
